Gene list: HP_ABNORMAL_NERVE_CONDUCTION_VELOCITY
Species: Homo sapiens
Database: MSigDB 2026.2.Hs, Human Phenotype Ontology
Description: Abnormal nerve conduction velocity
Exact source: HP:0040129

Members (135):
AARS1 ABHD12 AIFM1 ARHGAP19 ARHGEF10 ARSA ATP11A ATP7B ATXN1 ATXN10 BAG3 BSCL2 CCT5 CHCHD10 CNTNAP1 COL6A1 CTDP1 CYP27A1 DARS2 DCAF8 DEGS1 DHX16 DNAJC3 DNM2 DST
DTNA EGR2 ERCC3 ERCC6 ERCC8 FBLN5 FBN1 FBXO38 FDXR FGD4 FIG4 FLVCR1 FXN GALC GARS1 GDAP1 GFM2 GJB1 GJC2 GTPBP2 HK1 HPDL HSD17B4 HSPB1 HSPB8
HYCC1 IDUA IGHMBP2 ITPR3 JPH1 KIF1A KIF1B KLC4 LAMA2 LGI1 LIG3 LITAF LMNA LRSAM1 LTBP3 LYST MATR3 MED25 MEGF10 MFF MFN2 MORC2 MPZ MTMR2 MTRFR
MYH14 NALCN NDRG1 NEFL NEU1 NFASC NGLY1 NOTCH2NLC NOTCH3 PACSIN3 PDK3 PEX6 PGAM2 PLA2G6 PLEKHG5 PLP1 PMP22 PNKP PNPT1 POLG PPFIA3 PRDX3 PRPS1 PRX PSAP
PTRH2 RAB7A RAI1 REEP1 RETREG1 RRM2B SACS SAMD9L SBF1 SBF2 SCN9A SCP2 SETX SH3TC2 SIGMAR1 SLC12A6 SLC25A15 SLC5A7 SORD SOX10 SPTLC1 SPTLC2 SUCLA2 TBC1D20 TDP1
TPI1 TRIM2 TRIM63 TUBA4A TYMP UQCRC1 VCP WNK1 YARS1 YME1L1
